Organism: Rattus norvegicus
Source: Gene Ontology annotations
Aspect: biological process
Evidence codes: IBA biological aspect of ancestor; IEA electronic annotation; ISO sequence orthology

Genes annotated directly (4):
- Il9 (interleukin 9): involved in, IEA; ISO
- Il9r (interleukin 9 receptor): involved in, IBA; ISO
- Jak1 (Janus kinase 1): involved in, IEA; ISO
- Stat3 (signal transducer and activator of transcription 3): involved in, IEA; ISO

Genes annotated directly: involved in, ISO (5):
Il2rg, Stat1, Stat5a, Stat4, Jak3

GO term: interleukin-9-mediated signaling pathway
The series of molecular signals initiated by interleukin-9 binding to its receptor on the surface of a target cell, and ending with the regulation of a downstream cellular process, e.g. transcription.
Identifier: GO:0038113
Synonyms: IL-9-mediated signaling pathway; interleukin-9-mediated signalling pathway
Parent terms: is a cytokine-mediated signaling pathway; part of cellular response to interleukin-9
